Steroids Induced Cataract
Homo sapiens, Enrichr library Elsevier Pathway Collection

Set type: genes taking part in a curated pathway
Resource: http://www.transgene.ru/disease-pathways/

Genes (59):
AFDN, AKT1, AKT2, BFSP1, BFSP2, CDH1, CREBBP, CRYAA, CRYAB, CRYBB2, CRYGD, CTNNB1, DAXX, EP300, EPB41, FGF2, FGFR1, FGFR2, FGFR3, FOS, FRS2, GAB1, GRB2, GSK3B, IGF1,
IGF1R, IGFBP2, INSR, IQGAP1, IRS1, IRS2, JUN, MAF, MAP2K1, MAP2K2, MAP2K3, MAP2K4, MAP2K6, MAP3K5, MAPK1, MAPK10, MAPK14, MAPK3, MAPK8, MAPK9, MIP, MMP2, MMP9, NR3C1, PDPK1,
PIK3R1, RAF1, RPS6KB1, SHC1, SOS1, SP1, TGFB1, TGFBR2, TSC22D3
